Cell type: Stem cell, Stomach
Species: Homo sapiens
Database: CellMarker 2.0
Cell Ontology: CL:0000034
Papers: Lgr5(+ve) stem cells drive self-renewal in the stomach and build long-lived gastric units in vitro. Cell stem cell 2010 (PMID 20085740) | Systemic activation of K-ras rapidly induces gastric hyperplasia and metaplasia in mice. American journal of cancer research 2011 (PMID 21761008) | A novel splice variant of the stem cell marker LGR5/GPR49 is correlated with the risk of tumor-related death in soft-tissue sarcoma patients. BMC cancer 2011 (PMID 21978106) | Lgr5-expressing cells are sufficient and necessary for postnatal mammary gland organogenesis. Cell reports 2013 (PMID 23352663) | Ovarian LGR5 is critical for successful pregnancy. FASEB journal : official publication of the Federation of American Societies for 2014 (PMID 24469993) | LGR5-Targeted Antibody-Drug Conjugate Eradicates Gastrointestinal Tumors and Prevents Recurrence. Molecular cancer therapeutics 2016 (PMID 27207778) | Isolation and Culture of Adult Intestinal, Gastric, and Liver Organoids for Cre-recombinase-Mediated Gene Deletion. Methods in molecular biology (Clifton, N.J.) 2016 (PMID 27704362) | A subset of diffuse-type gastric cancer is susceptible to mTOR inhibitors and checkpoint inhibitors. Journal of experimental & clinical cancer research : CR 2019 (PMID 30866995)
Tissue: Stomach
Condition: normal

Marker genes (3):
- LGR5 (leucine rich repeat containing G protein-coupled receptor 5): experiment (PMID 20085740, 21978106, 23352663, 24469993, 27207778, 27704362)
- CD44 (CD44 molecule (IN blood group)): experiment (PMID 21761008)
- ITGA6 (integrin subunit alpha 6): reported as CD49f; experiment (PMID 30866995)
